Organism: Homo sapiens
Source: ChEA3 tissue library, colon
Content: genes co-expressed with the factor in samples of this tissue

Co-expressed genes (300):
RP11-169D4.3 GLT6D1 CTC-559E9.13 SAMD7 EDDM3A TSHB FAUP2 AC073109.2 CXADRP2 OR2U1P OR13C2 RP13-362E11.3 TVP23CP1 ATF4P1 ATF4P2 RPSAP23 AC013439.4 TOMM20P3 MTND6P13 RP11-613G13.1 LYG2 RP11-1E11.1 DCAF4L2 CTD-3233P19.8 FRG2MP
GAPDHP57 ACTR6P1 KRT25 RP11-405F3.2 RPL7AP69 RPL23AP80 RP11-179G8.1 SDAD1P3 LDHBP3 OR4A6P RP11-580P21.1 SPMIP7 RP11-204M4.1 RP11-959F10.4 MTND6P7 RP11-457P14.6 RANP5 RP11-20I20.1 WNT8A SOD1P1 RP11-330C7.3 CLNS1AP1 MTCO3P20 C10orf67 RP11-571E6.4
AC009091.1 FCF1P6 GJE1 RP11-360A9.3 AC073387.2 HMGB1P25 RP11-295P9.2 RP11-139G7.1 RP11-402G3.6 OR9Q1 CTD-2613O8.1 ETF1P3 KRTAP5-7 BNIP3P30 CTD-2568A17.1 RP13-685P2.8 RPS3AP2 IFNW1 FRG2 RP11-167P22.5 RPL17P40 CXXC1P1 PIEZO1P2 GLYATL1B OR8B5P
RP11-215I16.1 RP11-335M9.1 MRE11P1 RP11-556O9.4 FAM90A28P RP11-286H14.2 IFNWP5 MTND2P15 UBE2V1P2 OR5F1 TRIM64B ENTHD1 CD200R1L RP11-56P9.11 C1DP5 RP1-60G11.1 OR52A5 WDR95P RP11-776K3.1 RP11-546M4.1 ARMS2 YTHDF1P1 RP4-560B9.6 BNIP3P23 BMPR1B
OR11J2P DEFB108E CTB-95D12.1 RP11-564C24.1 RP11-166J22.1 RP3-474G15.1 TUBB8P2 PRAMEF35P RP11-147I3.1 ZPBP2 TMEM202 RPL21P71 OR5AN2P AC009313.2 DYDC2 RP11-357G3.2 RP11-697E2.9 DEFB108B MBD3L4 FRG2FP RP11-304C16.3 FREM3 AC011242.5 IFNA6 C1orf141
KCTD8 POU1F1 POU5F1P7 RP11-140C5.3 RP11-522B15.1 DDX10P1 RP11-967K21.2 TPTE2P3 NENFP2 CLIC4P2 CTC-490E21.12 TRIM60P17 CTD-2623H2.7 RPS12P10 DNAJB7 MTND3P10 ADAM3B RPS3AP14 RP11-481N16.1 RP11-379B18.1 RP11-1057N3.2 NEK2P2 OR4C50P RP11-138H8.4 CTC-457E21.4
RPL31P54 PRAMEF14 RP11-30P6.1 RP11-189G24.2 ELOCP3 CTD-3018O17.6 SPZ1 RP11-540B6.2 RPL21P133 CTD-2183H9.3 RP11-432M8.10 TRPM3 RP11-16P20.2 RP1 TVP23BP1 RP4-792G4.3 FUT2BP ICE2P1 CUL1P1 RP11-218D6.3 MCF2 VN1R64P RP11-185O21.1 NXT1P1 OR4A16
OR7E18P HSD3BP2 DHX9P1 CHCHD2P5 FAT1P1 OR1J1 MTND6P9 VN1R53P ZNF840P CYP2G2P SNX31 RP11-203I16.7 NANOGP8 CYCSP26 ZNF560 RP11-1394O16.1 AC097359.2 DUTP8 VRTN ERICH3 KRTAP13-1 RPL21P43 OR4K12P NEK4P3 RP11-542E6.3
GEMIN2P2 OR5H7P CH17-13I23.1 CTD-2542C24.3 DPPA2P2 RPSAP22 OR4A12P OR2U2P NANOGNBP2 OR8J1 C22orf31 DUTP1 NANOGP1 MRPS18BP2 OR2D2 RP11-289E15.1 DUX4L35 SIGLEC31P MTND1P2 TAS2R16 RP3-419C19.3 RP11-313I2.7 SPATA31A1 C5orf47 NIFKP1
RP11-163O19.11 AL662852.1 AL929561.1 BX248413.1 CR388407.1 CR547123.1 CR933783.1 RP11-118B18.3 AC000077.2 NARS1P2 CTD-2119L1.1 RP11-44N17.2 ACCSL BUD31P1 RP1-154J13.2 GUCA1C OR8H2 MTND1P26 AC112220.2 RP4-725K1.1 OR4C48P TDRD15 RP11-429P7.1 COPS8P3 RP11-15D14.2
RP11-678L1.1 RP1-91J24.1 RP5-1092L12.2 OR2B6 CNTNAP3P5 RP11-18O15.1 RP11-14J7.7 NDUFA5P1 RP11-162I7.2 RP11-428I12.1 MTND4P8 SLC20A1P2 HSD3BP3 CTC-280C13.1 OR9I3P RP11-51C14.1 PABPC1P9 FTLP18 GSG1L2 EEF1A1P40 RPL35AP33 RP1-72A23.1 MTND2P26 HSPA8P20 GCSHP2
RP11-326A19.2 RPSAP35 TRAV7 OR2B3 GMCL2 OOSP1P2 OR6R1P RGPD3 RP11-317G22.2 RP3-378P9.2 RP1-128M12.3 CNN2P2 AC005758.1 RP1-274L7.3 CHCT1 KATNBL1P1 ZNF534 IFIT6P RP11-360K13.2 PSMB7P1 RP3-384D21.2 RP11-1072C15.7 CTC-311G1.2 OR5T1 RP11-1059L18.1

Transcription factor: ZNF502 (zinc finger protein 502)
